Organism: Candida albicans SC5314
Source: Candida Genome Database phenotype annotations

Genes whose perturbation gives this phenotype (157):
- ADA2: null, homozygous diploid, classical genetics PMID:16552442
- AGE3: null, homozygous diploid, classical genetics PMID:20140196
- AHR1: null, homozygous diploid, systematic mutation set PMID:22581526
- ARF2: repressible, heterozygous diploid, classical genetics, inducing conditions (no doxycycline) PMID:28192532
- ARO1 (Aro1p): repressible, homozygous diploid, classical genetics, repressible conditions (+doxycycline) PMID:29807722
- ATG1: null, homozygous diploid, classical genetics PMID:39722442
- ATG9: null, homozygous diploid, classical genetics PMID:39722442
- BAS1: null, homozygous diploid, classical genetics, RPMI + 10% serum + 30 ng/ml caspofungin in a 5% CO2 at PMID:33989396
- BCK1: null, homozygous diploid, classical genetics PMID:20140194
- CAALFM_C102720WA: null, homozygous diploid, classical genetics, RPMI + 10% serum + 30 ng/ml caspofungin in a 5% CO2 at PMID:33989396
- CAALFM_C103750WA: null, homozygous diploid, classical genetics PMID:38786671
- CAALFM_C208100WA: overexpression, homozygous diploid, classical genetics PMID:27121326
- CAALFM_C300510WA: null, homozygous diploid, classical genetics PMID:17873081
- CAALFM_C303150WA: null, haploid, classical genetics PMID:34258484
- CAALFM_C305020WA: null, haploid, classical genetics PMID:34258484
- CAALFM_C400470CA: null, homozygous diploid, classical genetics PMID:29203491
- CAALFM_C402740WA: null, haploid, classical genetics PMID:34258484
- CAALFM_C405900CA (uncharacterized protein): null, homozygous diploid, classical genetics PMID:17873081
- CAALFM_C600430CA: null, homozygous diploid, classical genetics PMID:29203491
- CAALFM_C604140CA: null, haploid, classical genetics PMID:34258484
- CAALFM_CR00230WA: null, homozygous diploid, classical genetics PMID:29203491
- CAALFM_CR02670CA: null, haploid, classical genetics PMID:34258484
- CAALFM_CR06010WA: null, haploid, classical genetics PMID:34258484
- CAALFM_CR06140WA: null, homozygous diploid, classical genetics PMID:17873081
- CAS1: null, homozygous diploid, classical genetics, effect is slight PMID:16552442
- CAS4: reduction of function, heterozygous diploid, classical genetics, insertion mutation near 3' end PMID:16552442
- CAS5 (Cas5p): reduction of function, heterozygous diploid, classical genetics PMID:28894103; null, homozygous diploid, classical genetics, RPMI + 10% serum + 30 ng/ml caspofungin in a 5% CO2 at PMID:33989396; null, homozygous diploid, classical genetics PMID:28894103; 2 more
- CBK1: null, homozygous diploid, classical genetics PMID:20140194
- CCR4: null, homozygous diploid, classical genetics PMID:21299651
- CDC10: null, homozygous diploid, classical genetics PMID:20140194
- CDC11 (septin): null, homozygous diploid, classical genetics PMID:20140194
- CDC14 (phosphoprotein phosphatase): null, homozygous diploid, classical genetics, 100 ng/ml PMID:36876065; reduction of function, homozygous diploid, classical genetics, 100 ng/ml PMID:36876065
- CDC43: null, homozygous diploid, classical genetics PMID:31791942
- CDC55: null, homozygous diploid, classical genetics PMID:31185286
- CEK1: null, homozygous diploid, classical genetics PMID:19542310
- CLA4: null, homozygous diploid, classical genetics PMID:20140194
- CMP1: null, homozygous diploid, classical genetics, does not show paradoxical growth at supra-MIC concentrations of caspofungin PMID:40989191; null, homozygous diploid, classical genetics, wild-type MIC, but decreased survival at drug concentrations over MIC PMID:12753189
- CNB1: null, homozygous diploid, classical genetics, does not show paradoxical growth at supra-MIC concentrations of caspofungin PMID:40989191
- CPD2: null, homozygous diploid, classical genetics PMID:36055797
- CPP1: null, haploid, classical genetics PMID:34258484
- CRZ1: null, homozygous diploid, classical genetics, does not show paradoxical growth at supra-MIC concentrations of caspofungin PMID:40989191
- CSF1: null, haploid, classical genetics PMID:34258484
- CUP5: repressible, heterozygous diploid, classical genetics, repressive conditions, doxycycline or tetracycline PMID:23913543
- CUP9: null, homozygous diploid, classical genetics, RPMI + 10% serum + 30 ng/ml caspofungin in a 5% CO2 at PMID:33989396
- CZF1: null, homozygous diploid, classical genetics, RPMI + 10% serum + 30 ng/ml caspofungin in a 5% CO2 at PMID:33989396; null, homozygous diploid, classical genetics PMID:33860578
- DAL7: null, haploid, classical genetics PMID:34258484
- DAL81: null, homozygous diploid, classical genetics, RPMI + 10% serum + 30 ng/ml caspofungin in a 5% CO2 at PMID:33989396
- DFI1: null, homozygous diploid, classical genetics PMID:20384695
- DIT2: null, homozygous diploid, classical genetics PMID:18663031
- DNF3: null, haploid, classical genetics PMID:34258484
- DPB4: null, homozygous diploid, classical genetics PMID:24450762
- EFG1: null, homozygous diploid, classical genetics PMID:22037180
- END3: null, homozygous diploid, classical genetics PMID:35234488
- ENT2: null, homozygous diploid, classical genetics PMID:34585966
- FGR15: null, homozygous diploid, classical genetics, effect is slight PMID:16552442; null, homozygous diploid, classical genetics, RPMI + 10% serum + 30 ng/ml caspofungin in a 5% CO2 at PMID:33989396
- FUN31: null, homozygous diploid, classical genetics PMID:18434592
- GCN5: null, homozygous diploid, classical genetics PMID:31263212
- GEM1: null, homozygous diploid, classical genetics PMID:29326680
- GIN4: null, homozygous diploid, classical genetics PMID:20140194
- GOA1: null, homozygous diploid, classical genetics PMID:36208290
- GPI7: null, haploid, classical genetics PMID:34258484
- GSC1: null, heterozygous diploid, classical genetics PMID:29358288
- GSG1: null, homozygous diploid, classical genetics PMID:29203491
- HAC1: null, homozygous diploid, classical genetics PMID:38989983
- HAT1: null, homozygous diploid, classical genetics PMID:23075292
- HAT2: null, homozygous diploid, classical genetics PMID:23075292
- HFL1: null, homozygous diploid, classical genetics PMID:24450762
- HRR25: repressible, homozygous diploid, classical genetics, repressing conditions (+doxycycline) PMID:35663022
- HSP90: reduction of function, homozygous diploid, classical genetics PMID:39908105
- IFU5: null, homozygous diploid, classical genetics PMID:31736226
- INP51: null, homozygous diploid, classical genetics PMID:18957583
- IRE1: null, homozygous diploid, classical genetics PMID:20140194; reduction of function, heterozygous diploid, classical genetics PMID:33403715; null, homozygous diploid, classical genetics PMID:38989983
- IRS4: null, homozygous diploid, classical genetics PMID:16151204
- KIN3: null, homozygous diploid, classical genetics PMID:20140194
- MID1: null, homozygous diploid, classical genetics PMID:18765290
- MIG1: null, homozygous diploid, classical genetics, RPMI + 10% serum + 30 ng/ml caspofungin in a 5% CO2 at PMID:33989396
- MIH1 (putative tyrosine protein phosphatase): null, haploid, classical genetics PMID:34258484
- MKC1: null, homozygous diploid, classical genetics, does not show paradoxical growth at supra-MIC concentrations of caspofungin PMID:40989191; null, homozygous diploid, classical genetics PMID:20140194; null, homozygous diploid, classical genetics, paradoxical effect of supra-MIC caspofungin (whereby high concentrations are less effective than low PMID:16304189
- MKK2: null, homozygous diploid, classical genetics PMID:20140194; null, homozygous diploid, classical genetics, does not show paradoxical growth at supra-MIC concentrations of caspofungin PMID:40989191
- MMS21 (SUMO ligase): null, homozygous diploid, classical genetics PMID:30530734
- MNN10: null, homozygous diploid, classical genetics PMID:27144456
- MRS4: null, homozygous diploid, classical genetics PMID:24368185
- MSB2: null, homozygous diploid, classical genetics PMID:21375589; null, homozygous diploid, classical genetics PMID:19542310; null, homozygous diploid, classical genetics PMID:17873081
- MUP1: null, haploid, classical genetics PMID:34258484
- NBP2: null, haploid, classical genetics PMID:34258484
- NDH51: null, homozygous diploid, classical genetics PMID:36208290
- NRG1: null, homozygous diploid, classical genetics, filamentous cells appear to be more sensitive than yeast-form cells PMID:19057660
- NTH1: null, haploid, classical genetics PMID:34258484
- NUM11: null, homozygous diploid, classical genetics PMID:40531863
- NUO1: null, homozygous diploid, classical genetics PMID:36208290
- NUO2: null, homozygous diploid, classical genetics PMID:36208290
- OMA1: null, homozygous diploid, classical genetics PMID:27325672
- OST1: null, haploid, classical genetics PMID:34258484
- PEX8: overexpression, homozygous diploid, classical genetics PMID:41874383
- PFY1: null, homozygous diploid, classical genetics PMID:39992147
- PGA31: null, homozygous diploid, classical genetics PMID:18765290
- PGA42 (Pga42p): null, haploid, classical genetics PMID:34258484
- PHO23 (Pho23p): null, homozygous diploid, classical genetics PMID:36152022
- PHR2: null, homozygous diploid, classical genetics PMID:38054721
- PIS1: overexpression, homozygous diploid, classical genetics PMID:35227874
- PKC1: null, homozygous diploid, classical genetics PMID:20140194
- POP2: null, homozygous diploid, classical genetics PMID:21299651
- POX1: null, haploid, classical genetics PMID:34258484
- PPZ1: null, homozygous diploid, classical genetics PMID:39709149
- RBF1: null, homozygous diploid, classical genetics PMID:24450762
- RER2: repressible, heterozygous diploid, classical genetics, repressing conditions (met/cys) PMID:24875421
- RHO1: null, heterozygous diploid, competitive growth PMID:17604452
- RIM101: null, homozygous diploid, classical genetics PMID:17005841
- RLM1: null, homozygous diploid, classical genetics PMID:24466000; null, homozygous diploid, classical genetics PMID:16552442
- ROT1: repressible, heterozygous diploid, classical genetics, under repressive conditions PMID:42042339
- RRN3: null, haploid, classical genetics PMID:34258484
- RTS1: null, homozygous diploid, classical genetics PMID:31185286
- RTT109: null, homozygous diploid, classical genetics PMID:20601951
- SAM37: null, homozygous diploid, classical genetics PMID:21299651
- SAP190: null, homozygous diploid, classical genetics PMID:31921090
- SEF1: null, homozygous diploid, classical genetics, RPMI + 10% serum + 30 ng/ml caspofungin in a 5% CO2 at PMID:33989396; null, homozygous diploid, classical genetics, RPMI medium, sensitive to caspofungin under low-iron conditions in isolates P87 and P75010, but not P57055 PMID:38980069; null, homozygous diploid, classical genetics, RPMI medium, sensitive to caspofungin under low-iron conditions PMID:38980069
- SIT4: null, homozygous diploid, classical genetics PMID:31921090
- SIW14: null, haploid, classical genetics PMID:34258484
- SKO1: null, homozygous diploid, classical genetics PMID:18434592
- SMF11: null, homozygous diploid, classical genetics PMID:39529282
- SMI1: null, homozygous diploid, classical genetics PMID:32743132
- SNF5: null, homozygous diploid, classical genetics PMID:22359502; null, homozygous diploid, classical genetics, sensitive under both hypoxia and normoxia PMID:38760885
- SNF7: null, homozygous diploid, classical genetics PMID:17005841
- SPT20: null, homozygous diploid, classical genetics PMID:24732310
- SPT7: null, homozygous diploid, classical genetics PMID:35350439
- SPT8: null, homozygous diploid, classical genetics PMID:35350439
- SSR1: null, homozygous diploid, classical genetics PMID:18765290
- SSU81: null, homozygous diploid, classical genetics PMID:21375589
- STP4: null, homozygous diploid, systematic mutation set PMID:22581526
- SUN41: null, homozygous diploid, classical genetics PMID:17873081
- SUR7 (Sur7p): null, heterozygous diploid, classical genetics, defect is intermediate between wil-type (2 copies) and the heterozygote or complemented strains (one PMID:20433738; null, homozygous diploid, classical genetics PMID:20433738
- SWI4: null, homozygous diploid, classical genetics, RPMI + 10% serum + 30 ng/ml caspofungin in a 5% CO2 at PMID:33989396; null, homozygous diploid, classical genetics, does not show paradoxical growth at supra-MIC concentrations of caspofungin PMID:40989191
- SWI6: null, homozygous diploid, classical genetics, does not show paradoxical growth at supra-MIC concentrations of caspofungin PMID:40989191
- TCA17: null, homozygous diploid, classical genetics PMID:37222596
- TCB1: null, homozygous diploid, classical genetics, YPD with caspofungin 0.2 ug/ml PMID:36445092
- TCB3: null, homozygous diploid, classical genetics, YPD with caspofungin 0.2 ug/ml PMID:36445092
- TLO9: null, haploid, classical genetics PMID:34258484
- TOP2: overexpression, aneuploid, classical genetics PMID:20223895
- TPK1: null, homozygous diploid, classical genetics PMID:22882910
- TRA1: reduction of function, homozygous diploid, classical genetics PMID:37889998; reduction of function, homozygous diploid, classical genetics PMID:34849885
- TUP1: null, homozygous diploid, classical genetics, filamentous cells appear to be more sensitive than yeast-form cells PMID:19057660
- UBC13: null, homozygous diploid, classical genetics PMID:29203491
- UBI4: null, homozygous diploid, classical genetics PMID:21269335
- UPC2: null, haploid, classical genetics PMID:34258484
- VMA2: repressible, heterozygous diploid, classical genetics, repressing conditions (doxycycline) PMID:25038082
- VMA6: null, homozygous diploid, classical genetics PMID:29522815
- VPH2: null, homozygous diploid, classical genetics PMID:29522815
- VPS28: null, homozygous diploid, classical genetics PMID:17005841
- VPS34: null, homozygous diploid, classical genetics PMID:20140194
- WOR4 (Wor4p): null, homozygous diploid, systematic mutation set PMID:22581526
- WSC1: null, homozygous diploid, classical genetics PMID:17873081
- YAF9 (Yaf9p): reduction of function, homozygous diploid, classical genetics PMID:38376217
- YCK2: null, homozygous diploid, classical genetics PMID:29107946
- YDJ1: null, homozygous diploid, classical genetics PMID:29082232
- ZCF14: null, homozygous diploid, classical genetics, RPMI + 10% serum + 30 ng/ml caspofungin in a 5% CO2 at PMID:33989396
- ZCF3: null, homozygous diploid, systematic mutation set PMID:22581526
- ZFU2: null, homozygous diploid, systematic mutation set PMID:22581526

Phenotype: resistance to chemicals: decreased (caspofungin)
Parent terms: is a resistance to chemicals: decreased
